Organism: Homo sapiens
Source: Rat Genome Database disease ontology annotations
Evidence codes: IAGP association of genotype and phenotype

Genes annotated directly (1):
- RMND1 (required for meiotic nuclear division 1 homolog): IAGP from ClinVar; IAGP from OMIM; IAGP from ClinVar PMID:17576681; 5 more

Disease: combined oxidative phosphorylation deficiency 11
A combined oxidative phosphorylation deficiency characterized by neonatal hypotonia, lactic acidosis, death in infancy and in some cases respiratory insufficiency, foot deformities, or seizures that has material basis in homozygous or compound heterozygous mutation in the RMND1 gene on chromosome 6q25.1.
Identifier: DOID:0111481
Synonyms: combined oxidative phosphorylation defect type 11; COXPD11; infantile encephaloneuromyopathy, due to mitochondrial translation defect
Parent terms: is a autosomal recessive disease; is a combined oxidative phosphorylation deficiency
